lysosomal membrane organization (GO:0097212)
Mus musculus, miEAA, GO Annotations indirect mature

microRNAs (3):
mmu-miR-26a-5p mmu-miR-1897-5p mmu-miR-1199-5p
